Organism: Caenorhabditis elegans
Source: Alliance of Genome Resources disease annotations
Further genes annotated only to more specific terms: 1699
Evidence codes: IEA electronic annotation

Associated genes (1):
- bre-4 (Beta-1,4-N-acetylgalactosaminyltransferase bre-4): implicated via orthology, IEA based on B4galt1 (Mmu)

Disease: endocrine system disease
A disease of anatomical entity that is located in endocrine glands which secretes a type of hormone directly into the bloodstream to regulate the body.
Identifier: DOID:28
Synonyms: diseases of endocrine system; DISORDER OF ENDOCRINE SYSTEM; endocrine disease; endocrine diseases; endocrine system diseases
Parent terms: is a disease of anatomical entity
Child terms with annotated genes: autoimmune disease of endocrine system (187); endocrine-cerebro-osteodysplasia syndrome (1); alopecia, neurologic defects, and endocrinopathy syndrome (1); parathyroid gland disease (54); gonadal disease (443); pancreas disease (522); liver disease (877); thyroid gland disease (234); pituitary gland disease (64); Dwarfism (98); Endocrine Gland Neoplasms (687); Endocrine Bone Diseases (32); diabetes mellitus (742); adrenal gland disease (73)
